Set: GOCC_SCAR_COMPLEX
Species: Mus musculus
Database: MSigDB 2026.2.Mm, GO cellular component
Description: SCAR complex
Exact source: GO:0031209

Members (11):
Abi1 Abi2 Abi3 Brk1 Cyfip1 Cyfip2 Nckap1 Nckap1l Wasf1 Wasf2 Wasf3
